GOBP_NEGATIVE_REGULATION_OF_EPITHELIAL_CELL_DIFFERENTIATION
Homo sapiens, MSigDB 2026.2.Hs, GO biological process

negative regulation of epithelial cell differentiation

Exact source: GO:0030857

Members (41):
- ACVRL1 (activin A receptor like type 1)
- CAV1 (caveolin 1)
- DLL1 (delta like canonical Notch ligand 1)
- DSG2 (desmoglein 2)
- EXTL3 (exostosin like glycosyltransferase 3)
- FOXE3 (forkhead box E3)
- FOXJ2 (forkhead box J2)
- GDF3 (growth differentiation factor 3)
- HOXA7 (homeobox A7)
- IFNG (interferon gamma)
- IL13 (interleukin 13)
- JAG1 (jagged canonical Notch ligand 1)
- KRT15 (keratin 15)
- MIR1-1 (microRNA 1-1)
- MIR10A (microRNA 10a)
- MIR18B (microRNA 18b)
- MIR29B1 (microRNA 29b-1)
- MIR302A (microRNA 302a)
- MIR495 (microRNA 495)
- MIR518B (microRNA 518b)
- MMP9 (matrix metallopeptidase 9)
- MSX1 (msh homeobox 1)
- NOTCH4 (notch receptor 4)
- OSR1 (odd-skipped related transcription factor 1)
- OVOL2 (ovo like zinc finger 2)
- PAX4 (paired box 4)
- REG3A (regenerating family member 3 alpha)
- REG3G (regenerating family member 3 gamma)
- RHOB (ras homolog family member B)
- S1PR3 (sphingosine-1-phosphate receptor 3)
- SHOC2 (SHOC2 leucine rich repeat scaffold protein)
- SPRED1 (sprouty related EVH1 domain containing 1)
- SPRED2 (sprouty related EVH1 domain containing 2)
- SPRED3 (sprouty related EVH1 domain containing 3)
- SPRY1 (sprouty RTK signaling antagonist 1)
- SPRY2 (sprouty RTK signaling antagonist 2)
- SRSF6 (serine and arginine rich splicing factor 6)
- STAT1 (signal transducer and activator of transcription 1)
- VEGFA (vascular endothelial growth factor A)
- ZEB1 (zinc finger E-box binding homeobox 1)
- ZNF800 (zinc finger protein 800)
